Set: Glomerular filtration rate finding
Species: Homo sapiens
Database: Enrichr library DisGeNET
Set type: genes associated with a disease
Resource: https://www.disgenet.org

Genes (64):
- A1CF (APOBEC1 complementation factor)
- AFG2B (AAA ATPase AFG2B)
- ALMS1 (ALMS1 centrosome and basal body associated protein)
- ALMS1P1 (ALMS1 pseudogene 1)
- ARL15 (ARF like GTPase 15)
- ASTN2 (astrotactin 2)
- ATXN2 (ataxin 2)
- BCAS3 (BCAS3 microtubule associated cell migration factor)
- CACNA1S (calcium voltage-gated channel subunit alpha1 S)
- CASP9 (caspase 9)
- CDK12 (cyclin dependent kinase 12)
- CERS2 (ceramide synthase 2)
- CHMP1A (charged multivesicular body protein 1A)
- CPS1 (carbamoyl-phosphate synthase 1)
- DAB2 (DAB adaptor protein 2)
- DACH1 (dachshund family transcription factor 1)
- DNAJC16 (DnaJ heat shock protein family (Hsp40) member C16)
- EPB41L3 (erythrocyte membrane protein band 4.1 like 3)
- ETV5 (ETS variant transcription factor 5)
- EYA4 (EYA transcriptional coactivator and phosphatase 4)
- FBXL20 (F-box and leucine rich repeat protein 20)
- GCKR (glucokinase regulator)
- IDI2 (isopentenyl-diphosphate delta isomerase 2)
- INO80 (INO80 complex ATPase subunit)
- KBTBD2 (kelch repeat and BTB domain containing 2)
- KCNQ1 (potassium voltage-gated channel subfamily Q member 1)
- LARP4B (La ribonucleoprotein 4B)
- LINC01337 (long independently transcribed non-coding RNA 1337)
- LRP2 (LDL receptor related protein 2)
- MANBA (mannosidase beta)
- NAT8 (N-acetyltransferase 8 (putative))
- NFATC1 (nuclear factor of activated T cells 1)
- NRG4 (neuregulin 4)
- PDILT (protein disulfide isomerase like, testis expressed)
- PHTF2 (putative homeodomain transcription factor 2)
- PIGU (phosphatidylinositol glycan anchor biosynthesis class U)
- PIP5K1B (phosphatidylinositol-4-phosphate 5-kinase type 1 beta)
- PRKAG2 (protein kinase AMP-activated non-catalytic subunit gamma 2)
- PRMT7 (protein arginine methyltransferase 7)
- PTPN12 (protein tyrosine phosphatase non-receptor type 12)
- R3HDM2 (R3H domain containing 2)
- RERG (RAS like estrogen regulated growth inhibitor)
- RHOC (ras homolog family member C)
- SDCCAG8 (SHH signaling and ciliogenesis regulator SDCCAG8)
- SHROOM3 (shroom family member 3)
- SIPA1L3 (signal induced proliferation associated 1 like 3)
- SKIL (SKI like proto-oncogene)
- SLC13A3 (solute carrier family 13 member 3)
- SLC22A2 (solute carrier family 22 member 2)
- SLC34A1 (solute carrier family 34 member 1)
- SLC47A1 (solute carrier family 47 member 1)
- SLC6A13 (solute carrier family 6 member 13)
- SLC7A6 (solute carrier family 7 member 6)
- SLC7A9 (solute carrier family 7 member 9)
- SORT1 (sortilin 1)
- SYPL2 (synaptophysin like 2)
- TFDP2 (transcription factor Dp-2)
- THADA (THADA armadillo repeat containing)
- TSPAN9 (tetraspanin 9)
- UBE2Q2 (ubiquitin conjugating enzyme E2 Q2)
- UMOD (uromodulin)
- WDR37 (WD repeat domain 37)
- WDR72 (WD repeat domain 72)
- WNT7A (Wnt family member 7A)
